Organism: Drosophila melanogaster
Source: Gene Ontology annotations
Aspect: biological process
Evidence codes: IBA biological aspect of ancestor; IDA direct assay; IEA electronic annotation; IGI genetic interaction; IMP mutant phenotype; ISS sequence or structural similarity; NAS non-traceable author statement; TAS traceable author statement

Genes annotated directly (20):
- Rad23 (Rad23): involved in, IEA; ISS
- CG10694 (uncharacterized protein): involved in, IEA
- mus201 (mutagen-sensitive 201): involved in, IEA
- Ercc1 (Ercc1): involved in, IMP PMID:15944364; IBA; IEA; ISS PMID:10812334
- Ogg1 (8-oxoguanine DNA glycosylase): involved in, IEA
- mrn (marionette): involved in, IDA PMID:17339330; IMP PMID:17339330; IDA PMID:19008953; NAS PMID:29664212; 2 more
- Xpac (Xeroderma pigmentosum group A-like): involved in, IDA PMID:7673233; IGI with UniProtKB:P23025 PMID:7673233; IEA
- Mnn1 (Menin 1): involved in, IMP PMID:15333582
- Cdk7 (Cyclin-dependent kinase 7): involved in, NAS PMID:29664212
- PCNA (Proliferating cell nuclear antigen): involved in, TAS PMID:9560378
- Tfb4 (Transcription factor B4): involved in, NAS PMID:29664212; IEA; IBA; ISS PMID:10908585
- Xpc (Xeroderma pigmentosum, complementation group C): involved in, IEA; ISS; IBA; ISS PMID:8127661
- Ssl1 (Suppressor of stem-loop mutation): involved in, NAS PMID:29664212; IEA; IBA; ISS PMID:10908585
- Tfb1 (Transcription factor B1): involved in, NAS PMID:29664212; IEA; IBA; ISS PMID:12509240
- Xpd (Xeroderma pigmentosum D): involved in, NAS PMID:29664212; IEA; IBA; ISS PMID:10198066
- mei-9 (meiotic 9): involved in, TAS PMID:10908583; IMP PMID:826452; ISS PMID:8647398
- hay (haywire): involved in, TAS PMID:1454518; NAS PMID:29664212; IEA; ISS PMID:1458540
- Mat1 (Menage a trois 1): involved in, NAS PMID:29664212; IEA
- CycH (Cyclin H): involved in, NAS PMID:29664212
- Tfb5 (Transcription factor B5): involved in, IDA PMID:19008953; NAS PMID:29664212; IEA

Genes annotated directly: involved in, IBA (5):
- Hus1-like (Hus1-like)
- Nthl1 (Nth-like DNA glycosylase 1)
- RPA1 (Replication protein A1)
- RPA2 (Replication protein A2)
- RPA3 (Replication protein A3)

Complexes and other annotated entities (1):
- General transcription factor TFIIH complex: involved in, NAS PMID:29664212

Further genes annotated to more specific terms (5):
DNAlig4 PolD1 PolE1 PolQ Polr2I

GO term: nucleotide-excision repair
A DNA repair process in which a small region of the strand surrounding the damage is removed from the DNA helix as an oligonucleotide. The small gap left in the DNA helix is filled in by the sequential action of DNA polymerase and DNA ligase. Nucleotide excision repair recognizes a wide range of substrates, including damage caused by UV irradiation (pyrimidine dimers and 6-4 photoproducts) and chemicals (intrastrand cross-links and bulky adducts).
Identifier: GO:0006289
Synonyms: NER; pyrimidine-dimer repair, DNA damage excision
Parent terms: is a DNA repair
Child terms with annotated genes: nucleotide-excision repair, DNA damage recognition (1); transcription-coupled nucleotide-excision repair (1); nucleotide-excision repair, preincision complex assembly (1); nucleotide-excision repair, DNA gap filling (3); nucleotide-excision repair involved in interstrand cross-link repair (3)
